# SLC20A1

Organism: Homo sapiens
Source: Enrichr library BioPlex 2017
Set type: proteins that physically interact with the named protein or belong to its complex
Resource: http://bioplex.hms.harvard.edu/

Genes (18):
RNF149, ADCY9, MTX3, ARL5B, UGCG, LIN7C, SLC20A2, PALS2, TNFRSF10B, NOTCH3, BMPR1A, MFAP3, NDFIP1, MPP2, FLVCR1, LRP10, SLC9A1, LIN7A
